GO0051091 positive regulation of sequence specific dna binding transcription factor activity
Rattus norvegicus, miEAA, miRWalk GO mature

microRNAs (12):
- rno-miR-124-3p
- rno-miR-132-3p
- rno-miR-145-5p
- rno-miR-190a-5p
- rno-miR-199a-5p
- rno-miR-21-5p
- rno-miR-30a-5p
- rno-miR-30c-5p
- rno-miR-338-3p
- rno-miR-383-5p
- rno-miR-494-3p
- rno-miR-9a-5p
